SPSB2 (Homo sapiens): relations recorded in MSigDB transcription factor motif sets

SPSB2 has its expression controlled by ELK1; HNF4A; LEF1; NR2F2; SP1.